mmu05200 Pathways in cancer
Mus musculus, miEAA, miRWalk Pathways mature

microRNAs (105):
mmu-miR-24-3p, mmu-miR-30e-5p, mmu-miR-204-5p, mmu-mir-100, mmu-miR-184-3p, mmu-miR-326-3p, mmu-miR-20b-5p, mmu-miR-20a-5p, mmu-miR-199a-3p, mmu-miR-34a-5p, mmu-miR-93-5p, mmu-miR-212-3p, mmu-miR-195a-5p, mmu-miR-206-3p, mmu-miR-23a-3p, mmu-miR-106b-5p, mmu-miR-126a-5p, mmu-miR-132-3p, mmu-miR-497a-5p, mmu-miR-466h-5p, mmu-miR-324-3p, mmu-miR-27a-3p, mmu-miR-19b-3p, mmu-miR-17-5p, mmu-mir-137,
mmu-miR-122-5p, mmu-miR-221-3p, mmu-miR-30c-5p, mmu-miR-18a-5p, mmu-miR-222-3p, mmu-miR-223-3p, mmu-miR-214-3p, mmu-miR-34c-5p, mmu-miR-106a-5p, mmu-miR-455-3p, mmu-miR-758-3p, mmu-miR-291a-3p, mmu-miR-155-5p, mmu-miR-210-3p, mmu-miR-294-3p, mmu-miR-362-5p, mmu-miR-30a-5p, mmu-miR-133a-5p, mmu-miR-15a-5p, mmu-miR-133a-3p, mmu-miR-124-3p, mmu-let-7c-5p, mmu-miR-301b-3p, mmu-miR-541-5p, mmu-miR-101a-3p,
mmu-miR-503-5p, mmu-miR-486a-5p, mmu-miR-335-5p, mmu-miR-217-5p, mmu-miR-29b-3p, mmu-miR-23b-3p, mmu-miR-302d-3p, mmu-miR-27b-3p, mmu-miR-340-5p, mmu-miR-216a-5p, mmu-miR-494-3p, mmu-miR-126a-3p, mmu-miR-200a-3p, mmu-miR-199a-5p, mmu-miR-16-5p, mmu-miR-134-5p, mmu-miR-26b-5p, mmu-miR-709, mmu-miR-297a-5p, mmu-miR-1a-3p, mmu-miR-7b-5p, mmu-miR-125b-5p, mmu-miR-146a-5p, mmu-miR-142a-3p, mmu-miR-324-5p,
mmu-miR-103-3p, mmu-mir-132, mmu-miR-425-5p, mmu-miR-451a, mmu-miR-31-5p, mmu-miR-205-5p, mmu-miR-320-3p, mmu-miR-295-3p, mmu-miR-291b-3p, mmu-miR-181a-5p, mmu-miR-219a-5p, mmu-miR-301a-3p, mmu-miR-107-3p, mmu-miR-190a-5p, mmu-miR-9-5p, mmu-miR-150-5p, mmu-miR-21a-5p, mmu-miR-149-5p, mmu-miR-26a-5p, mmu-mir-29a, mmu-miR-449a-5p, mmu-miR-181a-1-3p, mmu-miR-139-5p, mmu-let-7b-5p, mmu-miR-34b-5p,
mmu-miR-194-5p, mmu-miR-140-5p, mmu-miR-145a-5p, mmu-miR-136-5p, mmu-miR-181b-5p
